HIST3H2A
Homo sapiens, miEAA, miRTarBase mature

microRNAs (3):
- hsa-miR-17-5p
- hsa-miR-34a-5p
- hsa-miR-93-5p
